dense core granule priming
Caenorhabditis elegans, Gene Ontology annotations

A process that converts unprimed dense core granules (DCVs) to a pool of primed vesicles that are capable of fusing with the plasma membrane (fusion-competent) and thereby releasing their contents. Priming typically occurs after docking.

Identifier: GO:0061789
Synonyms: dense core vesicle priming; large dense-core vesicle priming; LDCV priming
Parent terms: is a protein-containing complex assembly; is a exocytic process; part of dense core granule exocytosis
Aspect: biological process
Evidence codes: IBA biological aspect of ancestor

Genes annotated directly (1):
- unc-13 (Phorbol ester/diacylglycerol-binding protein unc-13;Protein kinase C): involved in, IBA
